Transcription factor: ZNF780B (zinc finger protein 780B)
Species: Homo sapiens
Database: ChEA3 tissue library, lung
Content: genes co-expressed with the factor in samples of this tissue

Co-expressed genes (299):
SMAD2, SMG1, CPLANE1, KYNU, NFAT5, AP000769.1, TAS2R3, VPS13A, BIRC6, SMG1P5, NBEA, AC004022.8, CTD-2146O16.1, RP11-367O10.1, SNX18P3, USP34, PSMD10P1, RAB11FIP1P1, AOPEP, OR13H1, NDUFB4P2, SLCO1C1, RP11-470B22.1, BMS1P1, SF3A3P1,
OR13K1P, RP11-274J7.3, GPR135, ANKRD36, SPDYE16, KANSL1, AC018463.4, NBPF22P, VPS13C, TAS2R50, ANKRD18A, NDUFS5P1, RALGAPA1P1, RBM17P2, OR1AA1P, LDHAL6B, SMG1P3, ANKRD20A5P, TAS2R19, ZNF280D, SYNE2, MTUS1, DMXL2, CDY5P, CDY9P,
LRRC37A2, SCAND3P1, CNTNAP3B, TRPM7, ZNF658B, RP11-619A10.1, ATM, ARHGEF28, ZNF442, DNHD1, NPIPB9, NF1, GEN1, ALOX12P2, DIP2C-AS1, BMS1P22, HERC2P9, ABCC2, SREK1, TAS2R13, TAS2R30, TAS2R20, RP5-1049G16.4, VPS13B, AC073109.2,
DUXAP9, RNF213, LGSN, VMP1, BX004987.1, AC003989.4, RPL6P7, ICE2, DDX18P5, DENND11, RP11-745H7.1, PFN1P2, ZNF207, KCTD9P1, MDM4, TAS2R63P, UBN2, TYRO3P, CTD-2571E19.3, ZNF518A, RP11-289A15.1, POLR2J3, GPATCH2L, SPATA31G1, AKR1C1,
PIKFYVE, RP11-513D4.1, CNTNAP3, RP11-98J23.1, LRRC37A3, HECTD4, HERC2P2, RP11-767L7.1, DST, LRRC37A4P, SHPRH, ZNF75BP, RPL31P20, MAPK6P3, ZNF507, ALDH7A1P1, GABRE, ARL17B, RPL12P20, CCDC144A, ANKRD18B, RP3-406A7.5, BAZ2B, ATAD2B, ZNF780A,
AKR1C2, ZNF514, POGLUT2P1, SMG1P1, CLASP2, RP1-154J13.2, ST6GAL2, RBM17P3, MON2, NPIPB4, RP11-639F1.3, THADA, SARM1, GPR52, TAS2R46, TAS2R18P, RPAP2, SLCO1B3, ALMS1, TBC1D8, RP11-357E16.1, CNTNAP3P2, ZNF621, RPL3P6, CCDC144BP,
NOPCHAP1, ADAMTS10, SFT2D2, NRDE2, RANBP17, SFR1P1, MGA, RP11-415D17.1, JAKMIP3, AGO3, ZBTB37, YBX1P7, DDI1, ANGEL2, PDE8B, FBXL20, EID3, REV3L, HERC2P3, UBAP1L, EIF3FP1, PHF20L1, ZNF587, DMXL1, ABCC3,
ESR2, ZBED6, TUT4, MORC4, RP11-1264N5.1, FRK, FANCC, MKLN1, BCAS3, MPV17L, SNX18P12, MBD5, TMEM161B, MED28P6, WDPCP, SNX18P1Y, POU5F2, ZFYVE16, TAS2R31, TYW5, ACACA, LINC02210, ARID1B, ZC3H14, ATP9B,
EHBP1, GLIS3, ABCA5, DNM1P51, FGD6, BRWD1, DPY19L3, MARCKSL1P1, TIGD1, ABI2, STAG3L5P, LRIG2, CROCCP3, MAPKAPK5, DNM1, TEX55, RP11-241F15.10, CHD9, NTRK3, PPP1R9A, ZDBF2, HERC2, CSPG4P12, AGGF1P2, NEDD4,
WDR72, FTO, RP11-385D13.1, BP-21264C1.1, N4BP2L2, OR11H3P, ADAM32, PDE8A, LHX4, RICTOR, RP11-343C2.10, PRSS48, NR2C2, SFXN5, SBF2, FAM241A, FBXO22, FLVCR1, ZNF782, PCNX4, RP11-419L9.1, RBM12B, WDR27, MAMDC4, SSPOP,
SZT2, ERVFRD-1, HRNR, BMS1P2, CLDN20, PDE10A, PLD1, PIK3C3, PRDX3P4, RP11-1023L17.1, AC007742.3, ELOCP26, SMG1P6, FSIP2, AGFG1, GCC2, KANSL1L, BMP2KL, MTND5P19, RP11-453N18.1, PDE4D, ZNF37BP, ZZEF1, TRPV1, ZNF224,
RAD51D, AADACP1, LRRC37BP1, ATG2B, NPHP3, RP11-631M21.7, TBCK, PARP6, S100PBP, SLCO1B1, DDHD1, RP3-407E4.3, ZNG1A, INTU, ZFP30, BPTF, RP11-177N22.2, GK5, GJA6P, ERCC6L2, NBPF9, ZNF326, FSD1L, ATXN2
